AMPKG2/PRKAG2
Homo sapiens, PTMsigDB

Category: kinase substrate sites curated by PhosphoSitePlus

Substrates and sites (7):
- PDHA1 (pyruvate dehydrogenase E1 subunit alpha 1): S314; S295
- SRSF1 (serine and arginine rich splicing factor 1): S133
- RRN3 (RNA polymerase I transcription factor RRN3): S635
- TP53BP1 (tumor protein p53 binding protein 1): S1317
- STIM1 (stromal interaction molecule 1): S521; S257
- NEDD4L (NEDD4 like E3 ubiquitin protein ligase): S795
- SKP2 (S-phase kinase associated protein 2): S256
